Ornithogalum mosaic virus: curated Gene Ontology annotations
Source: UniProt-GOA
Evidence codes: ISS sequence or structural similarity

host cell cytoplasm (cellular component, GO:0030430)
- P20234 (Genome polyprotein): located in, ISS

host cell nucleus (cellular component, GO:0042025)
- P20234: located in, ISS
